Organism: Mus musculus
Source: miEAA, GO Annotations indirect mature

microRNAs (3):
mmu-miR-130b-3p, mmu-miR-181b-5p, mmu-miR-29b-2-5p

microRNA set: branch elongation involved in mammary gland duct branching (GO:0060751)
